Organism: Saccharomyces cerevisiae
Source: YeastEnrichr library GO Biological Process 2018
Set type: genes annotated to a Gene Ontology biological process

Genes (11):
ARD1, MAK10, MAK3, MAK31, MDM20, NAT1, NAT2, NAT3, NAT4, NAT5, YIR042C

Set: N-terminal protein amino acid acetylation (GO:0006474)
